Organism: Homo sapiens
Source: ChEA3 tissue library, osteoblast
Content: genes co-expressed with the factor in samples of this tissue

Co-expressed genes (300):
CEMIP, ABHD17C, ANGEL1, MESD, GDF5, SLC9A7, AC011330.5, NAGPA, GAS6, NEK6, NABP1, CLEC16A, DCBLD1, SLC4A3, RP11-494K3.2, DRAM1, DPP4, SLC7A14, KIAA1549, GNPTAB, USP53, RP4-673D20.6, THBS1, TSPYL1, KIAA0319L,
STARD5, HEPH, VDR, GDF5-AS1, LACTB, HFE, TTC8, FHOD3, LOXL4, HERC2P3, OR51B5, PGAP4, CYB561A3, TNFRSF11B, SEC22B, SPATA20, TIMM8AP1, PRRT3, IL34, SLC43A2, GOPC, MMP24, PLEKHM1, PTPRB, CLUHP3,
PLPP6, PLA2R1, NDST1, TMEM130, SLC46A1, KRABD3, NAPSA, ZNF516, NFASC, PIK3IP1, GREM1, TECPR2, HHAT, HPS5, PHETA1, EPG5, TRAFD1, SEMA5A, PSEN2, TCAF1P1, USP20, BCR, TNFRSF21, POU3F3, ZFYVE1,
TGFBR2, MMP15, PBXIP1, MIGA2, PRNP, CALCOCO1, CHAD, ACVR2A, ADGRB2, ATP10D, GSTT1, CTSK, HDAC9, GNS, SLC18B1, MBL1P, RP11-45M22.4, ARHGEF3, TBC1D4, ACVR1B, PFKM, RP11-100G15.7, EXT2, CHPF2, HAPLN1,
VPS39, TANC1, ITPKB, TMEM138, HIBADH, DNAI3, KANK1, RP11-173E2.1, LRP10, PIGV, CDC42EP3, MAST4, MXRA5, GLMP, BACE2, PXDC1, CYLD, WDTC1, TMEM140, NISCH, ALDH9A1, GRAMD4, PDLIM1P4, WDR37, STEAP2,
PNPLA7, ABHD16A, TAPBP, CSF2RB, DGKQ, PKD2, EXTL1, CYB5R1, RETSAT, SLC11A2, ZNF229, FBXO9, MEGF8, GGT7, PSORS1C2, DCTN1, HADHB, ZFP41, SHC1, FBXO41, CASTOR3P, D2HGDH, MAGI1, TMEM229B, RP11-690I21.1,
SERPINE2, TMEM80, MMP2, ABCC10, EVC, TMEM8B, FAP, ZFYVE27, LZTR1, CPED1, SLC35F5, CACNA2D1, TK2, PALM2AKAP2, FAM193B, RP5-1022E24.6, SH3PXD2A, TSC2, SCG5, NDFIP2, SUSD2, ARSD, FAM86KP, HLA-DMA, TP53BP1,
TMEM63B, STK36, KATNIP, TBKBP1, CITED2, EDEM2, AC073387.2, PLIN4, ATXN7L1, PRSS12, CTTN, COLEC10, SLC66A1LP, CES4A, EEPD1, MBTPS1, PNPLA3, STAG3, TRANK1, IVD, CH17-472G23.4, HPS1, B4GALT5, P2RY6, DEPTOR,
AFF1, ARHGEF25, ZC3H7B, FAM43A, FBXO6, MOGS, ATP2C1, OVCH2, PCDHGA4, PYROXD2, GPRASP2, SLC26A2, ADHFE1, STRIP1, CIMAP3, FZD6, ANKRD35, GOLGA8F, SGSH, LMBR1L, TNS3, AOX1, ARSA, ASAH1, CD72,
GTF2IP4, CD36, GLS, RPL31P33, MAP3K12, KLHL36, TGM2, TEX2, RPL32P3, ARHGEF28, THTPA, ENGASE, GM2A, NFKB1, ABCD1, ARHGEF5, VWCE, PNPLA6, BMP4, C1RL, ATP6V0A1, RP5-1187M17.10, CASTOR2, LTF, TMEM35A,
NATD1, TKFC, TMEM150A, ITGA3, AGPAT3, ROR1, SAMTOR, FBXO31, UBA7, MANBA, AMZ1, WDR20, STAT3, NCAM2, NBR1, CPLANE2, MCFD2, INPP4B, RNF207, TUBGCP6, CD46, ARMC9, TPST2, STAT1, MAN1A1,
HSBP1L1, WFS1, CLSTN3, CDC42EP2, KLK5, PRELID3A, RNLS, LYRM9, RP11-373E16.1, THY1, LMO7DN, TSC1, SLC35D1, ZNF462, RBPJP6, MXRA8, KIF26B, SPHK2, ACO1, PLK2, CCNL1, MARCKSL1P1, APOD, SLC33A2, PLGLA

Transcription factor: ARNT2 (aryl hydrocarbon receptor nuclear translocator 2)
